# ribose phosphate diphosphokinase activity

Organism: Candida albicans SC5314
Source: Gene Ontology annotations
Aspect: molecular function
Evidence codes: IBA biological aspect of ancestor; IMP mutant phenotype; ISS sequence or structural similarity

Catalysis of the reaction: D-ribose 5-phosphate + ATP = 5-phospho-alpha-D-ribose 1-diphosphate + AMP + 2 H+.

Genes annotated directly (4):
- PRS5 (ribose phosphate diphosphokinase subunit): enables, IBA
- CAALFM_C500260WA (ribose phosphate diphosphokinase subunit): enables, IBA
- CAALFM_C401820CA (ribose phosphate diphosphokinase subunit): enables, IBA
- PRS1 (ribose phosphate diphosphokinase subunit): enables, IMP PMID:9402522; ISS PMID:8553701; IBA

Identifier: GO:0004749
Synonyms: ribose-phosphate pyrophosphokinase activity
Parent terms: is a diphosphotransferase activity
